Organism: Schizosaccharomyces pombe
Source: Gene Ontology annotations
Aspect: biological process
Evidence codes: ISM sequence model

Genes annotated directly (1):
- SPOM_SPAC1399.01C (transporter): involved in, ISM

Further genes annotated to more specific terms (2):
fur4, SPOM_SPAC29B12.14C

GO term: pyrimidine nucleobase transmembrane transport
The process in which pyrimidine is transported across a membrane.
Identifier: GO:1904082
Parent terms: is a pyrimidine nucleobase transport; is a pyrimidine-containing compound transmembrane transport
Child terms with annotated genes: uracil transmembrane transport (2)
